Organism: Sus scrofa
Source: Gene Ontology annotations
Aspect: molecular function
Evidence codes: IEA electronic annotation; ISS sequence or structural similarity

Genes annotated directly (2):
- KLRD1 (killer cell lectin like receptor D1): enables, IEA
- CTSH (cathepsin H): enables, ISS; IEA

GO term: HLA-A specific activating MHC class I receptor activity
Combining with a MHC class I molecule of the HLA-A subclass to mediate signaling that activates a lymphocyte.
Identifier: GO:0030108
Parent terms: is a activating MHC class I receptor activity
